Organism: Sus scrofa
Source: Gene Ontology annotations
Aspect: biological process
Evidence codes: IBA biological aspect of ancestor; IEA electronic annotation

Genes annotated directly (2):
- ICE2 (interactor of little elongation complex ELL subunit 2): involved in, IBA; IEA
- BDP1: involved in, IBA; IEA

Genes annotated directly: involved in, IEA (10):
BAZ1B, BRF2, DDX21, ELL, ICE1, MTOR, MYBBP1A, RPTOR, SMARCA5, ZC3H8

GO term: positive regulation of transcription by RNA polymerase III
Any process that activates or increases the frequency, rate or extent of transcription mediated by RNA polymerase III.
Identifier: GO:0045945
Synonyms: positive regulation of transcription from Pol III promoter; positive regulation of transcription from RNA polymerase III promoter; up regulation of transcription from RNA polymerase III promoter; up-regulation of transcription from RNA polymerase III promoter; upregulation of transcription from RNA polymerase III promoter
Parent terms: is a regulation of transcription by RNA polymerase III; is a positive regulation of DNA-templated transcription
Regulates: positively regulates transcription by RNA polymerase III
